microRNA set: GO0043195 terminal button
Species: Homo sapiens
Database: miEAA, miRWalk GO mature

microRNAs (38):
- hsa-let-7f-5p
- hsa-miR-1-3p
- hsa-miR-106a-5p
- hsa-miR-10a-5p
- hsa-miR-124-3p
- hsa-miR-125b-5p
- hsa-miR-133a-3p
- hsa-miR-133b
- hsa-miR-145-5p
- hsa-miR-150-5p
- hsa-miR-17-5p
- hsa-miR-181b-5p
- hsa-mir-186
- hsa-miR-186-5p
- hsa-miR-192-5p
- hsa-miR-196a-5p
- hsa-miR-19a-3p
- hsa-miR-19b-3p
- hsa-miR-200c-3p
- hsa-miR-215-5p
- hsa-miR-222-3p
- hsa-miR-26b-5p
- hsa-miR-301a-3p
- hsa-miR-30c-5p
- hsa-miR-3200-3p
- hsa-miR-320a-3p
- hsa-miR-331-3p
- hsa-miR-335-5p
- hsa-miR-34a-5p
- hsa-miR-425-5p
- hsa-miR-455-3p
- hsa-miR-484
- hsa-miR-505-5p
- hsa-miR-542-3p
- hsa-miR-625-5p
- hsa-miR-744-5p
- hsa-miR-92a-3p
- hsa-miR-92b-3p
